HP_HIP_SUBLUXATION
Homo sapiens, MSigDB 2026.2.Hs, Human Phenotype Ontology

Hip subluxation. A partial dislocation of the hip joint, whereby the head of the femur is partially displaced from the socket. []

Exact source: HP:0030043

Members (27):
SLC35A2, KIF22, GET4, IFIH1, ZNF407, CTCF, COL6A3, NFIX, BICRA, GNPTAB, B3GALT6, PLOD1, GNB2, TRAPPC12, EIF4A3, DOT1L, FAT4, THOC2, RMP64, EIF2AK3, OSTM1, DDR2, UNC13A, TONSL, DHCR7,
AFF4, LMNB2
